Organism: Homo sapiens
Source: Alliance of Genome Resources disease annotations
Evidence codes: IAGP association of genotype and phenotype; IEA electronic annotation

Associated genes (23):
- HOXA3 (homeobox A3): implicated via orthology, IEA based on Hoxa3 (Mmu)
- CHRD (chordin): implicated via orthology, IEA based on Chrd (Mmu)
- MRPL40 (mitochondrial ribosomal protein L40): implicated via orthology, IEA based on mRpL40 (Dme)
- FGF8 (fibroblast growth factor 8): implicated via orthology, IEA based on Fgf8 (Mmu)
- SLC25A1 (solute carrier family 25 member 1): implicated via orthology, IEA based on sea (Dme)
- DICER1 (dicer 1, ribonuclease III): implicated via orthology, IEA based on Dicer1 (Mmu)
- UFD1 (ubiquitin recognition factor in ER associated degradation 1): implicated, IAGP PMID:10024240
- TBX1 (T-box transcription factor 1): implicated via orthology, IEA based on Tbx1 (Mmu), tbx1 (Dre) | implicated, IAGP
- VEGFA (vascular endothelial growth factor A): implicated via orthology, IEA based on Vegfa (Mmu)
- ZNF366 (zinc finger protein 366): implicated via orthology, IEA based on Zfp366 (Mmu)
- TGFBR2 (transforming growth factor beta receptor 2): implicated via orthology, IEA based on Tgfbr2 (Mmu)
- NDST1 (N-deacetylase and N-sulfotransferase 1): implicated via orthology, IEA based on Ndst1 (Mmu)
- PLXND1 (plexin D1): implicated via orthology, IEA based on Plxnd1 (Mmu)
- DOCK1 (dedicator of cytokinesis 1): implicated via orthology, IEA based on Dock1 (Mmu)
- ESS2 (ess-2 spliceosome associated protein): implicated via orthology, IEA based on ess-2 (Cel)
- DVL1 (dishevelled segment polarity protein 1): implicated, IAGP PMID:8644734
- MRPL15 (mitochondrial ribosomal protein L15): implicated via orthology, IEA based on mRpL15 (Dme)
- DVL1P1 (dishevelled segment polarity protein 1 pseudogene 1): implicated, IAGP PMID:8644734
- FOXN1 (forkhead box N1): implicated via orthology, IEA based on Foxn1 (Mmu)
- KAT6A (lysine acetyltransferase 6A): implicated via orthology, IEA based on Kat6a (Mmu)
- ALDH1A2 (aldehyde dehydrogenase 1 family member A2): implicated via orthology, IEA based on Aldh1a2 (Mmu)
- CRKL (CRK like proto-oncogene, adaptor protein): implicated via orthology, IEA based on Crkl (Mmu)
- ARVCF (ARVCF delta catenin family member): implicated, IAGP PMID:9126485

Disease: DiGeorge syndrome
A syndrome that has material basis in a large deletion of the chromosome 22q11.2 region which includes the DGS gene needed for development of the thymus and related glands with subsequent lack of T-cell production.
Identifier: DOID:11198
Synonyms: 22q11.2 deletion syndrome; 22q11.2DS; autosomal dominant Opitz G Bbb syndrome; chromosome 22q11.2 deletion syndrome; DGS; DiGeorge's syndrome
Parent terms: is a autosomal dominant disease; is a 22q11 Deletion Syndrome
